negative regulation of cytoplasmic translation
Homo sapiens, miEAA, miRPathDB GO Biological process mature

microRNAs (1):
hsa-miR-26a-5p
